Macroglossia
Homo sapiens, Enrichr library Rare Diseases GeneRIF ARCHS4 Predictions

Set type: genes associated with a disease
Resource: https://www.ncbi.nlm.nih.gov/gene/about-generif

Genes (200):
MYBPC1, OBSL1, PPP1R1A, CHD6, CACNA1H, HJV, PROB1, VGLL2, FBP2, COQ8A, CAND2, SRL, TACC2, NFE2L1, AMPD1, DAB2IP, ENO3, LRRC20, KLHL38, KLHL40, PGAM2, FAM171A2, AHSG, DHRS7C, PGM1,
TCAP, UCP3, EP400, FOXP4, MYLK2, PRPF8, CCDC183, PHF2, MYF6, EEF1A2, RBM24, LMOD2, TMEM38A, NEB, MYBPC2, SVIL, CMYA5, PRKACA, UNC45B, COL27A1, TNNT3, VAV2, SCN4A, TNNI1, FHL3,
HLF, WNK1, RP11-766F14.2, RTN2, LDB3, SORT1, TNNI2, PPFIA4, MYO18A, ASB10, LRRC14B, SMTNL1, PLPP7, FAM168A, C10orf71, PTPRS, TRDN, JPH1, NOMO1, DYNC1H1, KCNJ12, WNK2, RPL3L, STAC3, TRIM54,
CALML6, SMCO1, KIF1B, ATN1, SMTNL2, FGFR4, MYPN, AFF4, HECTD4, SYPL2, LSM14B, USP24, FNDC5, GYS1, BPIFB2, RERE, UBR3, TMOD4, CDC42BPB, CACNB1, UBR4, PLCG1, CASTOR3P, ACTA1, MYOZ1,
FHL1, DUSP26, MYH2, PACSIN3, STYXL2, APOBEC2, USP13, COX6A2, RPL7P3, ARVCF, ZNF664, PPP1R3C, ADSS1, GPT2, SEMA6C, AGAP1, MYADML2, CAVIN4, NPIPA1, PERM1, PYGM, ALPK3, JPH2, SPEG, KDM3B,
MB, GSE1, TNNT1, TCAF1, AFDN, COL9A3, FITM1, SHISA4, CACNA2D1, CELSR3, XIRP2, BAG6, TENM3, FYCO1, TRAK1, GNAS, GTF2I, DIDO1, TCEA3, MYL1, PEG3, TMEM52, SMOC2, MYOM3, PPP1R3A,
PRRC2B, ARHGAP35, NUMA1, TNNC2, NEO1, MTCL2, HUWE1, TRRAP, CA3, CACNG1, KLHL41, MSI2, SH3BGR, OBSCN, CKM, DUSP13B, LRRC39, TXLNB, CHD4, SGCG, NT5C1A, MEGF8, ACTN3, LHX2, PRKAG3,
EP300, ATP2A2, AGL, INSM1, MYOM1, PDLIM3, CORO6, SMYD1, SREBF2, RYR1, SRRM2, RELN, FRAS1, MYOT, ATP2A1, PPDPFL, ANKRD23, CASQ1, DYRK1B, MYL11, TNNC1, DYNLL2, PEBP4, SLN, CACNA1S
